Organism: Homo sapiens
Source: Harmonizome dataset GO Biological Process Annotations 2023
Set type: biological process
Association: gene-biological process associations from curated gene annotations
Measurement: association by literature curation

Genes (12):
STRA6 INSL5 SGIP1 GRPR CFAP20 NPAS2 AGRP NLGN1 CRH MEF2C GRP NR4A3

Gene list: positive regulation of behavior
Any process that activates or increases the frequency, rate or extent of behavior, the internally coordinated responses (actions or inactions) of whole living organisms (individuals or groups) to internal or external stimuli. (Gene Ontology, GO_0048520)
Link: http://amigo.geneontology.org/amigo/term/GO_0048520
